microRNA set: AC104843.3
Species: Homo sapiens
Database: miEAA, NPInter mature

microRNAs (1):
hsa-miR-212-5p
